# Calmodulin-related isolated congenital long QT syndrome

Organism: Homo sapiens
Source: Orphanet rare diseases and associated genes

Associated genes (3):
- CALM1 (calmodulin 1): disease-causing germline mutation(s), PMID:23388215 PMID:24076290
- CALM2 (calmodulin 2): disease-causing germline mutation(s), PMID:23388215 PMID:24917665
- CALM3 (calmodulin 3): disease-causing germline mutation(s), PMID:31170290

Identifier: ORPHA:727192
Parent terms: is a Isolated congenital long QT syndrome
